# nonphotosensitive trichothiodystrophy 4

Organism: Mus musculus
Source: Alliance of Genome Resources disease annotations
Evidence codes: IEA electronic annotation

A nonphotosensitive trichothiodystrophy that is characterized by brittle hair, short stature, decreased fertility and cognitive impairment without photosensitivity has material basis in mutations in the TTDN1 gene.

Associated genes (2):
- Mplkipl1 (M-phase specific PLK1 intereacting protein like 1): implicated via orthology, IEA based on MPLKIP (Hsa)
- Mplkip (M-phase specific PLK1 intereacting protein): implicated via orthology, IEA based on MPLKIP (Hsa)

Identifier: DOID:0050528
Synonyms: MPLKIP-RELATED DISORDERS; nonphotosensitive trichothiodystrophy 1; Pollitt syndrome; trichorrhexis nodosa syndrome; trichothiodystrophy-neurocutaneous syndrome; trichothiodystrophy-neurotrichocutaneous syndrome of Pollitt
Parent terms: is a autosomal recessive disease; is a nonphotosensitive trichothiodystrophy
